GO term: hormone transport
Species: Homo sapiens
Database: Gene Ontology annotations
Description: The directed movement of hormones into, out of or within a cell, or between cells, by means of some agent such as a transporter or pore.
Identifier: GO:0009914
Parent terms: is a transport; is a regulation of hormone levels
Child terms with annotated genes: hormone secretion (57); thyroid hormone transport (12)
Aspect: biological process
Evidence codes: IDA direct assay; ISS sequence or structural similarity

Genes annotated directly (3):
- OXT (oxytocin/neurophysin I prepropeptide): involved in, ISS
- AVP (arginine vasopressin): involved in, ISS
- SLC22A9 (solute carrier family 22 member 9): involved in, IDA PMID:17393504

Further genes annotated to more specific terms (69):
- EDN3 (endothelin 3)
- VIP (vasoactive intestinal peptide)
- ECRG4 (ECRG4 augurin precursor)
- WNK4 (WNK lysine deficient protein kinase 4)
- EDN1 (endothelin 1)
- RAB11B (RAB11B, member RAS oncogene family)
- FSHR (follicle stimulating hormone receptor)
- RAB11FIP5 (RAB11 family interacting protein 5)
- IL6 (interleukin 6)
- FAM3B (FAM3 metabolism regulating signaling molecule B)
- PRKACA (protein kinase cAMP-activated catalytic subunit alpha)
- STX1A (syntaxin 1A)
- SLCO4A1 (solute carrier organic anion transporter family member 4A1)
- CAMK2G (calcium/calmodulin dependent protein kinase II gamma)
- BTK (Bruton tyrosine kinase)
- GHRH (growth hormone releasing hormone)
- GHRL (ghrelin and obestatin prepropeptide)
- SLC30A8 (solute carrier family 30 member 8)
- NEUROD1 (neuronal differentiation 1)
- PTPRN (protein tyrosine phosphatase receptor type N)
- HNF1B (HNF1 homeobox B)
- CPLX3 (complexin 3)
- CARTPT (CART prepropeptide)
- RIMS2 (regulating synaptic membrane exocytosis 2)
- SLC16A10 (solute carrier family 16 member 10)
- RAB3A (RAB3A, member RAS oncogene family)
- CRYM (crystallin mu)
- CGA (glycoprotein hormones, alpha polypeptide)
- SNAP23 (synaptosome associated protein 23)
- SNAPIN (SNAP associated protein)
- SELENOT (selenoprotein T)
- GNRHR (gonadotropin releasing hormone receptor)
- FOXD1 (forkhead box D1)
- TBX3 (T-box transcription factor 3)
- KCNQ1 (potassium voltage-gated channel subfamily Q member 1)
- TUBB1 (tubulin beta 1 class VI)
- SLC3A2 (solute carrier family 3 member 2)
- RAB1A (RAB1A, member RAS oncogene family)
- GHSR (growth hormone secretagogue receptor)
- SERPINA7 (serpin family A member 7)
- CDK16 (cyclin dependent kinase 16)
- GAL (galanin and GMAP prepropeptide)
- LYN (LYN proto-oncogene, Src family tyrosine kinase)
- FSHB (follicle stimulating hormone subunit beta)
- FFAR4 (free fatty acid receptor 4)
- SLC16A2 (solute carrier family 16 member 2)
- EXOC3L1 (exocyst complex component 3 like 1)
- CYB5R4 (cytochrome b5 reductase 4)
- PARK7 (Parkinsonism associated deglycase)
- TOR2A (torsin family 2 member A)
- SNX19 (sorting nexin 19)
- SLCO1B1 (solute carrier organic anion transporter family member 1B1)
- HNF1A (HNF1 homeobox A)
- CPLX1 (complexin 1)
- MAFA (MAF bZIP transcription factor A)
- ADCYAP1 (adenylate cyclase activating polypeptide 1)
- RAB11FIP2 (RAB11 family interacting protein 2)
- SLCO1C1 (solute carrier organic anion transporter family member 1C1)
- SLC7A5 (solute carrier family 7 member 5)
- SLC7A8 (solute carrier family 7 member 8)
- TACR2 (tachykinin receptor 2)
- SLC17A4 (solute carrier family 17 member 4)
- SLC18A2 (solute carrier family 18 member A2)
- INHBA (inhibin subunit beta A)
- NIBAN2 (niban apoptosis regulator 2)
- PDX1 (pancreatic and duodenal homeobox 1)
- CLTRN (collectrin, amino acid transport regulator)
- NPFF (neuropeptide FF-amide peptide precursor)
- PTPRN2 (protein tyrosine phosphatase receptor type N2)
